Nephrotic Syndrome
Homo sapiens, Comparative Toxicogenomics Database

Identifier: MESH:D009404

Marker or mechanism genes (22):
- A2M (alpha-2-macroglobulin): PMID 11304663
- ALB (albumin): PMID 1556257, 17178036
- CD2 (CD2 molecule): PMID 2465858
- COL1A1 (collagen type I alpha 1 chain): PMID 1281619
- COL4A1 (collagen type IV alpha 1 chain): PMID 1281619
- COL4A2 (collagen type IV alpha 2 chain): PMID 1281619
- EDN1 (endothelin 1): PMID 34783119
- F3 (coagulation factor III, tissue factor): PMID 17513194
- FGF2 (fibroblast growth factor 2): PMID 21441931
- GUCA2B (guanylate cyclase activator 2B): PMID 15780094
- HLA-DRB1 (major histocompatibility complex, class II, DR beta 1): PMID 11095018, 6420562
- HSD11B2 (hydroxysteroid 11-beta dehydrogenase 2): PMID 15199296
- IL2 (interleukin 2): PMID 19242727
- MMP1A: PMID 1281619
- NCK1 (NCK adaptor protein 1): PMID 19443634
- NCK2 (NCK adaptor protein 2): PMID 19443634
- NPHS2 (NPHS2 stomatin family member, podocin): PMID 16898497
- SERPINC1 (serpin family C member 1): PMID 11304663
- SERPINE1 (serpin family E member 1): PMID 17513194
- SOD2 (superoxide dismutase 2): PMID 9152291
- TF (transferrin): PMID 17178036
- TGFB1 (transforming growth factor beta 1): PMID 10515446, 1281619, 8023968

Therapeutic target genes (1):
- GPC5 (glypican 5): PMID 21441931
